Organism: Macaca mulatta
Source: Gene Ontology annotations
Aspect: biological process
Evidence codes: IBA biological aspect of ancestor; IEA electronic annotation

Genes annotated directly: involved in, IBA (4):
ADH1A2, ADH1B, ADH6, LOC100424103

Genes annotated directly: involved in, IEA (7):
- ALDH1A2 (aldehyde dehydrogenase 1 family member A2)
- ALDH1A3 (aldehyde dehydrogenase 1 family member A3)
- CYP26A1 (cytochrome P450 family 26 subfamily A member 1)
- CYP26B1 (cytochrome P450 family 26 subfamily B member 1)
- CYP2S1 (cytochrome P450 family 2 subfamily S member 1)
- CYP3A4 (cytochrome P450 3A64)
- CYP3A43 (cytochrome P450 family 3 subfamily A member 43)

Further genes annotated to more specific terms (6):
- CYP26C1 (cytochrome P450 family 26 subfamily C member 1)
- DHRS3 (dehydrogenase/reductase 3)
- DHRS9 (dehydrogenase/reductase 9)
- ALDH1A1 (aldehyde dehydrogenase 1 family member A1)
- CYP2W1 (cytochrome P450 family 2 subfamily W member 1)
- RBP1 (retinol binding protein 1)

GO term: retinoic acid metabolic process
The chemical reactions and pathways involving retinoic acid, one of the three components that makes up vitamin A.
Identifier: GO:0042573
Synonyms: retinoic acid metabolism; vitamin A1 acid metabolic process; vitamin A1 acid metabolism
Parent terms: is a retinoid metabolic process; is a monocarboxylic acid metabolic process; is a hormone metabolic process
Child terms with annotated genes: retinoic acid biosynthetic process (6); retinoic acid catabolic process (4); 9-cis-retinoic acid metabolic process (4)
